Organism: Homo sapiens
Source: miEAA, miRPathDB WikiPathways mature

microRNAs (3):
hsa-miR-3936, hsa-miR-221-3p, hsa-miR-200b-3p

microRNA set: Hypothetical Craniofacial Development Pathway
